GO term: regulation of protein localization to membrane
Species: Canis lupus familiaris
Database: Gene Ontology annotations
Description: Any process that modulates the frequency, rate or extent of protein localization to membrane.
Identifier: GO:1905475
Synonyms: regulation of protein localisation in membrane; regulation of protein localization in membrane
Parent terms: is a regulation of protein localization; is a regulation of cellular localization
Regulates: regulates protein localization to membrane
Child terms with annotated genes: regulation of neurotransmitter receptor localization to postsynaptic specialization membrane (12); regulation of protein localization to plasma membrane (69); regulation of protein localization to ciliary membrane (4); regulation of receptor clustering (7); negative regulation of protein localization to membrane (17); positive regulation of protein localization to membrane (45)
Aspect: biological process
Evidence codes: IBA biological aspect of ancestor; IEA electronic annotation

Genes annotated directly (2):
- GPC4 (glypican 4): involved in, IEA
- GPC6 (glypican 6): involved in, IEA

Genes annotated directly: involved in, IBA; IEA (4):
- GPC1 (glypican 1)
- GPC3 (glypican 3)
- GPC5 (glypican 5)
- GPC2 (glypican 2)

Further genes annotated to more specific terms (91):
PRKN, MUSK, IQSEC2, STAC2, CSK, LRP4, PKP1, APPL1, NETO2, MAPKAPK5, ATP2B4, PGRMC1, LOC119866770, PPP2R5A, VPS4A, PKDCC, VTI1B, NKD2, ZDHHC7, LZTFL1, NECAB2, TNFAIP6, WNK4, MAPKAPK3, ADAM10,
DSG3, HRAS, VAMP4, LAMA1, TMBIM1, MAPKAPK2, VIL1, GABARAP, ABI3, AP2M1, AGR2, RAP1A, STX4, IFT27, EZR, RHOG, ARHGEF16, LRP1, FZD9, LYPLAL1, PRKCI, OGT, LGALS3, LRRC15, ARHGAP44,
CLTC, ITGA3, PRKACA, AKAP5, CLIP3, CLN3, EPHA2, CAMK2G, GBP1, GRIPAP1, PLS1, KIF5B, EFCAB7, CAMK2B, ANXA13, NETO1, TNF, CDK5, LDLRAP1, PDPK1, STAC, DLG1, AR, CIB1, TGFB1,
CNST, SIRT6, PRNP, WNT3A, DAG1, INS, DPP10, CAMK2D, DSG1, VPS26B, GPER1, ZDHHC5, GRK2, MMP14, CAMK2A, EGFR
